Organism: Gallus gallus
Source: miEAA, miRBase Seed family mature

microRNAs (1):
gga-miR-6591-3p

microRNA set: CAGCCCG
